Set: Zinc finger, double-stranded RNA binding
Species: Homo sapiens
Database: Harmonizome dataset InterPro Predicted Protein Domain Annotations
Link: https://www.ebi.ac.uk/interpro/entry/IPR022755
Set type: protein domain
Association: protein-protein domain associations by sequence similarity to domain signatures
Measurement: association by computational motif search

Genes (14):
ZMAT3, PRDM10, TRIT1, GPATCH8, DNAJC21, NUFIP1, CIZ1, ZNF804A, ZNF593, ZMAT2, PRDM5, ZNF804B, ZNF622, ZMAT4
